Organism: Homo sapiens
Source: Enrichr library Azimuth 2023
Set type: marker genes of a cell type
Resource: https://azimuth.hubmapconsortium.org/

Genes (9):
- CDH20 (cadherin 20)
- DOCK1 (dedicator of cytokinesis 1)
- MAP4K4 (mitogen-activated protein kinase kinase kinase kinase 4)
- NCKAP5 (NCK associated protein 5)
- PDE4B (phosphodiesterase 4B)
- PHLPP1 (PH domain and leucine rich repeat protein phosphatase 1)
- PPP2R2B (protein phosphatase 2 regulatory subunit Bbeta)
- PTGDS (prostaglandin D2 synthase)
- ZBTB20 (zinc finger and BTB domain containing 20)

Set: Motor Cortex-class-Non-neuronal Cell
